Organism: Homo sapiens
Source: Enrichr library Jensen DISEASES
Set type: genes associated with a disease
Resource: http://diseases.jensenlab.org/

Genes (9):
- FOXL2 (forkhead box L2)
- RFC2 (replication factor C subunit 2)
- OSR2 (odd-skipped related transciption factor 2)
- PISRT1 (PISRT1 lncRNA)
- BMP15 (bone morphogenetic protein 15)
- ZIC4 (Zic family zinc finger 4)
- ZIC1 (Zic family zinc finger 1)
- SOX14 (SRY-box transcription factor 14)
- HNF1B (HNF1 homeobox B)

Gene set: blepharophimosis, ptosis, and epicanthus inversus syndrome
